Factor: SMAD3 (SMAD family member 3)
Species: Homo sapiens
Database: ChIP-Atlas target genes
Method: ChIP-seq peaks within 1 kb of the transcription start site, averaged over public experiments; at most 1,000 genes are listed

Genes ranked by mean peak score (1000):
WDR74, SRSF7, POLDIP3, ZBTB4, POLR2A, CSRNP2, DNAJC25-GNG10, DNAJC25, CDC25C, FAM53C, JPT1, CALM1, NXF1, MTRFR, POLR2J3, MYLIP, SIRT4, BAIAP2, POLR3D, STK17A, MKNK2, POR, PRDX1, TTI2, UCKL1,
INTS5, SLC7A5, DGAT1, NAGK, FSCN1, USP42, UBE2S, TOB1, PABPC1, HSPA1B, VAMP1, C12orf57, FUS, H4C3, FAM43A, CYCS, RNF19B, H4C15, H4C14, H4C11, EIF4A3, DENR, HNRNPH1, ZNFX1, LUC7L,
PITRM1, LDHA, KDM4A, SRSF6, LRCH4, FBXO24, POLG, TRA2B, H4C12, ZNF286A, SERPINE1, SRSF3, RSRP1, NCEH1, AFF1, PFKFB3, MICALL2, ANO10, BLOC1S2, BTG1, SDC4, MTHFD2, PLEC, TBC1D22A, TFRC,
SOCS1, ZDHHC4, TTPAL, ABHD5, NFKBIZ, SPTAN1, HNRNPAB, PRRG2, NOSIP, SGF29, IFRD1, TGOLN2, DESI2, PLK2, SDCBP, DNAJB4, ID1, PSAP, ARL15, IER5, ATF3, DNAJB1, H3-3B, H2AX, C5orf24,
RPL3, FDXR, PIK3R3, MARCHF6, TRIM25, NUDCD1, CCNL1, NARF, RPL12, LRSAM1, RBM25, ADCK5, HNRNPA2B1, CBX3, RINT1, EIF4G2, NEU1, MED11, SOCS3, SESN2, ARL6IP1, MAT2A, SRSF2, MFSD11, ODC1,
APTX, FAM133B, KLHL12, ORC5, ZFAND5, TRIB1, GNAI2, DYNLL2, RPL5, RARS1, HEXIM1, SYPL1, SLC3A2, ITFG2, NCOA3, TRIM28, CHMP4B, SKP1, ZCWPW1, MEPCE, STAT1, GADD45B, DDX5, NBN, TAF4,
ERRFI1, NCOA5, RELT, VASN, TRAF4, DNAJA1, UAP1, PPP1R3C, ARRDC3, PPP1R12C, VMA12, POLDIP2, KANSL2, BRMS1L, RNF14, MTF2, HSP90AB1, C2orf42, PARK7, DRG1, HEATR5A, HEXB, SPPL2A, TNPO1, TAGLN2,
PTDSS1, MTERF3, PNP, BSG, EXT1, KIF5B, TATDN1, NDUFB9, DNAJB2, SLC1A5, SLX1B, SLX1A, BOLA2B, BOLA2, PABPC4, RAB11A, UBE2D1, PHACTR4, ZBED8, NBPF1, NANS, ZNF248, DPY19L4, P4HA1, CSKMT,
C11orf98, RBM34, NRL, RPLP0, IMPDH2, EEF2, S100A13, ASCC1, ANAPC16, TUFT1, GTF2B, SRA1, INTS6, PPDPF, LRPAP1, NET1, SPRING1, RNFT2, ADPRS, RPS3, PPP1R2, YWHAG, CNNM4, BZW2, ANKMY2,
LIPT2, RHOB, STIP1, C1QTNF6, IMPA1, PTPN2, C6orf89, NDRG1, KAT6A, ALG6, MGAT1, DNAJC9, SMIM12, LRRC37A3, EHD1, LZTR1, TBC1D31, PTPRA, CYP20A1, FAM149B1, ECD, BOLA2-SMG1P6, SLC38A2, TUBB2A, INTS13,
FGFR1OP2, MKRN2, SENP5, C19orf48P, SMURF2, CSNK1G3, SMG5, RBM6, B2M, HIF1AN, STRAP, IRF1, CTNNB1, ALDOA, FER, USP45, SLC30A5, SIL1, SRP68, PLAG1, CHCHD7, TNFAIP8, MTRNR2L8, GTF2H2C_2, SACK1D,
GRB2, NOTCH2NLC, SLC16A3, STAU1, FAM220A, DNM1L, FTL, SSNA1, ANAPC2, PPIF, CALR, AMACR, SCRIB, PTPN1, ATP5F1E, TERF1, PRMT9, NUDT15, EEF1A1, OAZ1, SECISBP2, PRPF4, CDC26, TMSB10, PCK2,
E4F1, HDAC4, ZNF143, THOC3, RPL13A, ZBTB37, TUBA1C, DNTTIP2, DIMT1, POMZP3, DYNC1H1, RBBP5, WASHC4, STK38, TAF13, FBXW2, MATR3, BAMBI, PARP2, PUS7, ICE1, GTF2H2C, NASP, NTMT1, SGK1,
HRH1, IER5L, PA2G4, EIF4A2, MIGA2, AKAP1, OAT, PLK3, BTBD10, NFKBIA, CRLS1, RNF34, LOC100287896, KDM4B, GPHRA, NRBF2, GBA1, SERINC5, TOB2, WIPI2, TAF12, TNFRSF10D, NOL11, CALM2, BICD2,
TMEM170A, ASPSCR1, KLHL7, CSRNP1, SPIDR, HBEGF, SCFD1, KLHL27, PHLDA2, DENND6A, CPEB4, ID2, NUCLEOLIN, GOSR2, MTRNR2L2, PSMD14, UGP2, CZIB, UNK, RETSAT, OGA, CITED2, RPS12, SLC26A2, RPAP2,
GLMN, XRN2, TUBB4B, SLC20A1, ZNF627, EFR3A, PRKRA, PJVK, XPO5, POLH, RPL6, RMDN1, HYCC1, PMAIP1, ATP5F1B, AMD1, KCTD7, GOLPH3, MFAP3, FAM114A2, MGRN1, ADSL, RIPK2, ATRN, MICU2,
NUFIP2, GTF2H2, INTS15, HGH1, HERPUD1, RBM14-RBM4, RBM14, SDHAF3, PPP6R1, TRA2A, PRMT2IP, SNF8, HLA-E, RPS20, PSMD8, TECR, RBM28, TSPAN10, NPLOC4, MAPK1IP1L, LRIG2, GFUS, SRSF5, RIDA, POP1,
PMEPA1, RBM12, CPNE1, TCEA2, ASH1L, TRAK2, STRADB, SPECC1L, CEBPB, DYNLL1, TMBIM6, TMEM138, CYB561A3, NOTCH2, GLUL, OGDH, WDR11, XKR9, LACTB2, MAP2K2, CCN2, AGK, SIRT1, DCP1A, ACAP2,
SMN2, SMN1, HMBS, RPL22L1, HERC3, AP2S1, MRPL10, LRRC46, DNMT1, BORCS5, CRISPLD2, AHR, POLR2C, KNTC1, MAD2L1BP, SLTM, NOTCH2NLA, TMEM242, AMOTL2, SERTAD1, SEPHS2, RNF141, NPM1, AFG3L2, EIF3A,
ACSL3, CLIC4, CNBP, ZMAT3, ATP6V0C, ESYT2, GPHRB, SLC35H1, TK1, AARS2, RAB5IF, STT3B, ZNF148, AHCYL1, TRIP11, MED17, DCXR, ZNF326, DPY30, CCS, CCDC87, RELL2, HDAC3, MRPL40, HIRA,
PGAP2, YLPM1, FAM234A, FBXW11, ZNF414, STAM2, SQSTM1, DSCC1, PCNA, RUNX1, PCIF1, TPCN1, DRC10, CACTIN, PDK1, KIF18B, ABHD16A, RBMX, UBA2, KATNBL1, RNF135, RALBP1, ALAS1, EIF4A1, AKIRIN1,
RABIF, CYTH2, ETNK1, TSTD3P, ADSS2, ZNF721, PIGG, ARL4D, ACER3, DBNL, IPO13, AMZ2, PTMA, FOS, NUP133, ZKSCAN2, RRN3, RASA1, CCZ1B, CCDC124, CYB5R4, DGKH, MTMR2, ING1, NFKBIE,
CLTC, BCAP29, RAB6A, BTBD1, TM9SF3, MCL1, POLR2D, MSANTD2, LMTK2, GSTP1, IER3, R3HDM4, CUL7, TAX1BP3, EMC6, TAF9, RAD17, AK6, ATXN7L2, LUC7L3, SLC52A2, PRPSAP1, FBXL6, PSMD2, ZFAND2A,
CDKN1A, PSMD9, HPD, YKT6, POLR1F, COTL1, SAR1A, JUND, TACC1, C1orf74, LATS1, SETD5, ATP5MF-PTCD1, ATP5MF, THADA, CBFA2T2, THBS1, GTF2A1, POLE4, TPI1, RIMOC1, STK38L, DPH5, NDUFB2, TMEM209,
DELE1, PTPN11, SIKE1, TNRC6B, HARS2, HARS1, TNIP2, SPTY2D1, KCTD13, TOR2A, ZNF546, RPP21, IBA57, TMEM14B, COPS8, TMED9, TUBA1B, MAPK8IP3, ARF4, JUN, LIN7C, PDCD6IP, MAP3K3, HPS5, GTF2H1,
MAK16, VCL, SLC2A3, ABTB1, ADRB2, RIOX1, TMX1, TPD52L2, DHX8, SLC8B1, GET4, NKIRAS1, GLS, TMEM245, METRNL, TEP1, MAPK14, CCDC80, MTCH1, EIF2AK1, TUT1, TAF15, MAPK8, RPS3A, CAVIN1,
ISCU, ASNS, HNRNPLL, PDCD6, EMSY, UBAP2, SLC25A3, FGFR1, SSBP1, RPS6KB2, RPS26, RLIG1, IMMT, CELSR3, LRCH3, ACYP2, SLC25A28, STK11IP, HSPA5, DHX9, OSMR, HSP90AA1, JUNB, SLC16A1, KANSL3,
HES6, LMNA, RSAD1, WDR47, SPATC1L, APMAP, CIRBP, PDIA3, LIMA1, C2orf69, RPL37, RPS27, B4GALT7, NABP1, SWI5, GOLGA2, DIAPH1, COMMD1, RANBP2, NCBP3, ATG16L2, GGCX, XRCC2, NOLC1, GPX1,
BIRC6, PRKAG1, STK4, MTRES1, DUSP1, WDR70, SAV1, HAPSTR1, RAB2A, WDR45B, TECPR2, CINP, ATRIP, CDC37L1, PDZD8, POLR3B, TMEM68, TGS1, STXBP3, PCTP, FEM1C, RABGAP1, OTULIN, POLR3G, MBLAC2,
CHML, CCDC90B, COXFA4, TBCCD1, SELENOW, RFESD, DMWD, OSBPL8, IKZF5, ACADSB, RSPH3, TIGD2, CCDC61, KRABD2, PRPF39, ERN1, ATP6V1B2, ZCCHC24, ZNF622, WSB1, SMARCB1, ZNF398, ZDHHC16, EXOSC1, UGGT1,
FAM3C, SNX18, RPLP1, APPBP2, PYURF, PIGY, TMEM71, PHF20L1, ZNF425, PEX39, SLC25A16, SRRT, TBCE, SNRPB, ZFAND1, RBM45, RPL15, RPS7, SNRNP70, ARL14EP, TRAP1, GOLGB1, ITPR1, WBP2, ABCF1,
INO80C, SOX6, C11orf58, YAE1, URGCP, UQCC2, UBE2D4, SMOX, SLC25A32, DCAF13, GNAI3, G3BP1, PDLIM7, TFAM, SELENOT, NUP188, DOLK, CFAP410, RNF19A, GPCPD1, ZNF451, TNFAIP2, NFE2L1, FAM13B, RPL24,
PSME3, MTCH2, SLC15A4, EIF5, EIF2D, TRAF6, RAG1, RNPS1, UBC, ACTB, DR1, ABTB2, EPHX1, H4C8, CCDC88A, TKFC, DDB1, NUP214, RGS2, MLXIP, NDUFAF1, NUP85, KAT7, TSPAN17, TKT,
UGDH, RGL2, GNL2, NEK4, FAM228B, OPN3, MIB2, CLK1, ATR, S100A1, ARPC1A, GTF2IRD2B, PPP1R12A, DCAKD, NIPBL, MICOS13, HSD11B1L, NDST2, GTF2H5, ZNF696, RALY, MLF2, ZNF800, INTS2, EIF2B3,
SOD2, TAMM41, NHEJ1, SPG11, UBE2D3, TCTA, RHOA, RNASEH2C, ARHGAP39, DSTYK, ENTPD5, BBOF1, USP48, CFL1, CDC5L, KDSR, PALLD, PACSIN2, ZBTB9, FNTA, SFT2D3, FYRD1, AZIN1, ZFYVE1, EIF1,
NCAPG, PSMF1, SESN1, RNF114, KCNG1, ZNG1E, ATOX1, TIGD1, RPS6, EIF4E2, DDX56, TRAPPC11, RWDD4, DENND10, P4HB, CCNG1, COQ9, CIAPIN1, PEDS1-UBE2V1, PEDS1, GTF2H3, EIF2B1, SCAMP2, ZNF468, UBE2V2,
TRPC4AP, MACROH2A1, MOCS2, TBC1D7-LOC100130357, TBC1D7, AHCY, IPO4, THG1L, SYNRG, POFUT1, PLAGL2, NOP58, BRK1, RB1CC1, UBA52, PPP4R3A, SRRM1, YWHAQ, CEP85, TOP3B, EPHA2, BAG3, RPS15, TOR1AIP1, VDAC3,
TUBB3, USPL1, HMGB1, CHMP4A, GNAS, BMPR2, RPSA, STMP1, PAG1, CDC73, BRIX1, RIC8B, RPL27A, NOL10, GLG1, RTN3, PNPLA2, POLR2J, CHMP7, CHAMP1, METTL2A, RPL23, SERTAD2, ZSWIM7, TTC19,
RPS6KA4, DDIT3, TAF8, UBL7, KDELR2, BRD2, MCCC2, FAM177A1, DNM2, PRDX3, TMED7-TICAM2, TMED7, POLR2E, SAMD8, GSTK1, WDR35, WDR1, MYH7B, GSS, ZBTB35, MAPK1, KDM3A, SETD9, CLASRP, CDK12,
RABGGTB, XRRA1, SPCS2, ARIH1, SLC39A3, AHCTF1, PRKCI, ZFAND2B, VEGFA, BMS1, TMEM106B, OLA1, EMP1, NDUFA12, ITCH, KLHL20, USP8, RABGEF1, PRMT2, TIPARP, SLC38A10, DDX3X, NOB1, ANAPC5, MRPL38
